# ZEB1 (zinc finger E-box binding homeobox 1) (part 6 of 6)

Organism: Homo sapiens
Source: GTRD 20.06
Method: at least one ChIP-seq meta-cluster of the factor in the promoter, -1000 to +100 bp from the transcription start site

Bound genes, continued:
ABHD17B ENSG00000272282 SLC25A26 ZNF502 TFR2 NEK5 D2HGDH TULP3 UROD SIMC1 ELOC AC067930.1 SCARNA20 DMAC2 CHST4 FUZ ALOX5AP CEP78 LAMTOR3 KLHL40 RPS6KA2 MRPS16 TJAP1 SAE1 ENSG00000248503
RUVBL1-AS1 AFAP1 MAP2K2 TTYH3 ENSG00000256632 KCNE3 ARL2 AMER3 ENSG00000252989 BCAM DPYSL2 ZNF488 PCIF1 FCGRT H1-10 CTSO CRIP2 SMIM19 LINC02615 LINC02733 MYLIP TARS1 AL646090.1 POLR1C MIR1282
ZNF165 SLC60A2-DT MARCHF8 PHETA2 CREBZF HNRNPK ASAH1 UBTF ENSG00000224093 AC107074.1 CDC16 AC097372.1 DCBLD1 CAMK2D MTAP AP000911.1 ENSG00000249332 INO80B SCARF1 MTM1 LACTB2 ENSG00000263606 YBEY FAM117A CTNNBIP1
MTMR14 LYPD5 ECSIT ISM2 LYSMD1 AC025165.5 FLJ30679 PIK3R5 CDH1 TTC1 AFMID ENSG00000233259 ITPR3 BIN2 SYNPO SNX19 FAM86C1P PGM2 MIR1972-1 ALG14 TFDP1 AL157392.3 SRPK1 RWDD2A MNX1
ZBED3-AS1 SH3RF2 GOT1-DT FBXO5 ENSG00000224727 GSTA3 GSTO1 ZNHIT1 NME6 MON1B RPL5 LIF-AS1 AC026803.2 PICALM DDX24 UBN1 MCC AL121578.3 SMC3 ENSG00000237669 AC009061.1 ENSG00000249740 AP4B1 MIR618 EPCAM
ENSG00000205361 EIF2B3 TRNP1 ENSG00000233937 GDI1 RNF31 ZNF319 GTPBP6 MAP7D1 OR52S1P MIR589 AL133372.2 ENSG00000281348 CTDP1 AC245052.1 TIMM9 PAPSS1 ZNF524 SRRM5 LOC124906892 BIN3 LOH12CR2 ST7L PRKCH-AS1 HAS2-AS1
PCGF3-AS1 SYK SH2D3A ENSG00000260776 SND1 LOC124900414 ENSG00000172014 DCAF5 AC069444.1 AC008735.1 CDC42SE2 TRAJ44 LOC124907725 ZNF225-AS1 MED13 CENPI ZNF581 ENSG00000238058 ENSG00000228432 PSMG1 INKA2-AS1 SNAP25 ENSG00000230165 ENSG00000198948 SLC60A2
EPS15L1 HSPBAP1 ENSG00000258851 MIR6075 HM13-AS1 ST3GAL6 DDR2 FLJ38576 LOC101928994 ZNF793 MRPS24 VAV3 COX5A ENSG00000280225 KNL1 HELLS DPY19L4P2 ACTG1P25 LAMTOR1 ACP7 DYM TRIP13 LOC101927513 LSM7 ERRFI1
GIGYF2 H4C1 FAXC PLXNA3 HR ENSG00000260430 CEBPA TSPAN7 CANT1 CHIT1 ZNF823 ENSG00000233720 LIPT1 TMEM33 ENSG00000261067 Z82244.2 PIM3 ARHGEF2-AS2 ATP2C2 ZNF469 HOOK3 PAOX UBXN6 LRRC8D ZIM3
ERFE WDR5 RASSF3 DZIP3 HRH1 LGALS9 ANAPC1 ELP1 RDH12 AL023881.1 RIDA VMA21 AC013726.1 AC132872.1 MRPS7 AC016586.1 ZNF506 ENSG00000227766 BNC2 AAK1 ABL2 C1orf50 WASF2 SLC38A2 WDHD1
LTAP1 ENSG00000271099 FAF1 RP9P MAP3K8 CTNS CSKMT PPP1R12C RHOQ TNFAIP1 IBA57-DT AC068473.5 NUAK1 GDAP1L1 ZNF484 HMX3 DUSP16 UTP23 RFX8 ITFG2 ZNF335 SRSF2 DYRK1A S1PR2 GH2
TMEM59 S100A2 SRP54 DOLK SNORD92 RPS5 SALL4 CYP4Z1 RN7SKP92 ENSG00000250600 LURAP1L-AS1 ENSG00000183514 AP002433.1 CALU LINC02015 MLX CENPS CNIH3-AS2 MRM3 AL360181.2 TBC1D8-AS1 ARSD ENSG00000245958 KMT2A MYO5C
RNU6-841P WDR24 SMAD3 MAGI1 AC009133.3 GJA3 KCTD9 HCG18 WRAP73 TPTE2-AS1 SYNE1 ZC3H14 TRAPPC4 SCN2A SREK1IP1 GLIS2 NEO1 TACC3 RAB11FIP4 PEPD FBXO34 CENPL AP001432.1 WWC1 TAOK3
SLC49A4 UBQLN4 FAM149A CCDC110 CMTM6 LEPROT ENSG00000236420 DENND2A ATP5MK PDCD2 AL360268.1 ENSG00000267737 ENSG00000249334 FALEC AC105180.1 KCTD21-AS1 CATSPER2P1 ANKRD20A8P LRRC8B KRTAP5-7 ACVR1 CDH23 ACVR2B-AS1 LINC02541 ENSG00000273155
ENSG00000234513 ENSG00000253695 CCAR2 H2BC11 SEC23A-AS1 SRPX AC012150.2 CMC1 CCNYL1 CDO1 IRAK3 GATD1 ATP2C1 TTLL5 PRR7 PTCD2 AL513314.2 MIRLET7A2 CMPK1 APEX2 DCUN1D2 ENSG00000215296 LOC102723878 TRAPPC1 RAD9B
ENSG00000258748 NUPR1 FBH1 TBX1 C19orf12 PSMB1 BIN1 ENSG00000280041 AIDA AL590483.2 EIPR1 SLC25A16 ESM1 MPRIP INPP5J DESI2 HP1BP3 BFSP2 MIX23 NDUFB10 NOTUM PPT2-EGFL8 AL020997.3 PCDH15 R3HCC1
ATG4C TFIP11-DT LOC107985532 AC110769.2 H2BC7 RNU6-789P TACC2 NGFR FAM78A BCKDK PLXNC1-AS1 UBE3B KCNIP2 AC242426.2 METAP1D FAM87A ENSG00000214289 MOK CAMKK1 TERB1 ENSG00000279708 MXD3 ZSCAN32 EML1 ASH2L
ZNF114 ZNF700 AC005696.1 ENSG00000269721 MDP1 CILP2 EXOC3L4 C1orf35 AL035045.1 NDUFC2-KCTD14 RHOF ANO9 RPRD1A RAB23 THG1L HCG25 LINC02594 SPOCK3 TNIP1 DROSHA SYT9-AS1 USP38-DT BISPR KRABD5 FNIP1
ENSG00000180385 GPD2 HELZ2 KCNJ11 ENSG00000258924 TMPOP2 ENSG00000251427 SART1 MAP2K4P1 PTGFR TADA1 GMFG C6orf120 ABCA17P PIGS EGFL8 LTN1 ENSG00000231566 ENSG00000257389 MT-TH MIR190B VCAM1 NOTCH4 ENSG00000223725 AC090115.1
CPNE1 FASTKD5 C5orf22 ZNF148 ZNF451 OGG1 CDHR3 ENSG00000228974 UNKL TAS2R2 LRP11 TMEM43 CHRAC1 CDK20 FHL1 APBB1IP ENSG00000275033 ENSG00000186448 AC006299.1 LITATS1 TAF5 APOBEC3C SCEL BCDIN3D-AS1 RNU6-116P
GPAT3 LEF1 PRIM1 HPS6 LINC02971 ERG28 LINC01634 ITGA5 ENSG00000269188 LINC00240 YPEL3 PCMTD1 ATP6V0D1 LCN12 ZNF394 ENSG00000280893 ENSG00000276805 AC140118.1 TNKS2-DT PKMP3 DOCK5 ENSG00000250972 SLC25A11 COTL1 FRG1BP
DOC2A LOC101929657 HSPA4L NDUFV2 MAPK7 MIR142HG MAFG POU2F1 C11orf98 RTRAF RPS20P9 LPGAT1-AS1 TBKBP1 DNAJB11 AC090617.1 DRAP1 PVR CLMB ENSG00000277670 CCL27 PLEKHG4B ENSG00000258186 ZNHIT2 HOOK2 PTPN6
ENSG00000250343 CCL20 DNAL4 GTF3C5 MIR583 LOC100422013 NEFM ITPKA LGALS8 GMDS ENSG00000234636 ENSG00000280987 CHLSN AC093117.1 AC021242.3 KIAA0825 ZNF749 ENSG00000283590 TBC1D30 THAP9 CCHCR1 HYAL3 TASOR RPL22L1 GCNT2P1
ENSG00000227009 CEPT1 ZNF420 GABBR1 CRTC1 PLPP4 AL117335.1 AP005432.2 AC112907.3 TRIM6 TGOLN2 KLHL27 DIP2A LOC105372969 IRX5 PPP1R3A CROCCP2 POLM KLHDC8A ENSG00000257718 DFFA ENSG00000268869 MIR27B ENSG00000253477 MIR1249
C3 SLAMF7 TSLIG3C PLEKHG6 YME1L1 AC016700.3 ANKRD13C-DT SLC39A6 TMEM170A HERPUD2-AS1 UNC13B WBP2 RNU6-713P ENSG00000169093 ENSG00000271714 MINCR NCAPH GRHL1 NOL10 EIF2B5 LAGE3 CDCA8 AC010336.1 RNF32-DT RASAL3
CCDC9B SH2B3 H4C13 AC005632.3 NAA35 TRIM56 RUFY2 TRIM24 MIR3929 DRAM1 TRIP12 NOB1 SCAT2 PARD6B WRAP53 C19orf47 ZEB2-AS1 USP49 C11orf71 ZFP91 ENSG00000169084 PRKCI AFG2B SEC31A ENSG00000229498
RAB9A DGAT2 TMEM209 PRRT3 AC091271.1 ZBTB5 MRPL47 PCMTD2 PEX14 TTYH2 LZIC ENSG00000255292 THAP6 LINC02719 AC092422.1 FAM86GP ENSG00000270804 CCNO RBBP8 REV3L RNU6-925P ADAT2 GLRA3 N4BP2 CD300LG
ZBED3 MAB21L4 ZFYVE21 AC009806.1 RNA5SP406 ALKBH6 ATG4A SLC25A35 LRP5 SNRNP25 CYBC1 MAN1A2 GHITM RNU6-47P RAB11B RNU6-1309P PCGF3 AC106900.1 PIP4K2C LINC00472 CDR2 ENSG00000262302 USP39 ALG5 ENSG00000251396
AC069234.1 MRM1 JAML RBL1 WFDC21P SVIL OSTM1 P4HA3 LHB SMIM29 PDCD10 ENSG00000229582 ISOC2 SLC12A1 NAA40 RLN1 KPTN NUCKS1 MTRR CHMP4C ENSG00000229647 AP005131.2 ENSG00000256206 KIAA1143 TMEM175
WDR55 MAP7-AS1 ALDH1A2 AL365436.2 PSMD8 EPB41L2 SLC35B3 ENSG00000255966 NEK2 ERN1 LIF ENSG00000228801 SLC25A48 CDPF1 DESI1 MISO1 LINC00662 RESF1 AL449266.1 MFNG IL17B CGN TFPI AC016027.3 OSER1
FAM47E AC114488.3 IQGAP2 ZNF680 RNASE7 ENSG00000228236 CELF2 GNA15-DT LINC01098 ANG ENSG00000225975 SLC30A7 FGF14-AS2 UGT8 LCMT1 DLGAP5 ENSG00000234832 ENSG00000266929 ENSG00000256500 TNFRSF10B CACNG2 AQP1 RAB29 PODXL2 GTF2B
DYNC2I2 RAD51C FZD8 WSCD1 AL137798.1 CDK5RAP2 ENSG00000254328 ATG2B PRSS12 MORN4 SLC28A3 ARL6IP4 AC061961.1 SIM2 KRT8 UQCR11 AC026347.1 CACNA2D4 SMPDL3B DLL3 ENSG00000255439 UBR7 ERCC1 C3orf86P FKBP14
DNAJA2 TRAPPC8 CDC42EP3 NFATC4 SEC23B RPS6 SPTLC1 SURF4 HGSNAT MARVELD1 RIPOR3-AS1 ENSG00000234509 AC011500.3 LINC02579 GPR157 SEC62 TMEM61 POLR3G MEGF9 PCGF1 ZDHHC24 ATP6AP1-DT SF3A2 GLYATL1-AS1 AVPR1B
CYP2U1-AS1 ZNF281 CLMP UQCC2 ABAT AC055720.2 RFX4 H2AC7 ENSG00000232022 FDPS RRAGC EPAS1 ENSG00000154874 PAK5 BACE1 LRP1 CAMK2N1 NUP155 UQCC5 DKK2 ENSG00000253582 RPIA ENSG00000254812 LAMC2 DHX34
NAA16 ZFHX4 KLHL36 SGK3 TAS2R42 SUGP1 AL031274.1 KIAA0319 PSD IGLVI-42 ENSG00000253845 ENSG00000255121 ACSBG1 TRAF1 R3HDM2 RECQL4 EIF6 ENSG00000111850 PHAX SLC16A4 RNFT1-DT ENSG00000263020 TTC39B CRYGN GVQW3
PPP3CB IL17RA RPL21P119 CCDC27 SLC25A27 SSR4 TESC DLD PSMD5 HMBS COCH-AS1 GNG2 TBC1D9B NCLN PRH1 ENSG00000271002 AMER1 ENSG00000247570 ZBTB8A AC010997.2 MRPL44 RPL22P13 AL662844.4 ATXN7L3-AS1 GUSBP5
POR CERK RHBG SRP14-DT GPSM1 TNFRSF1A PDGFRB AHI1 USP7-AS1 NRSN1 RNA5SP51 ENSG00000254973 KCNJ5-AS1 DDX55 ADARB2 GUSB PRELID3A PMEL HYKK CEP192 LOC101926948 TLE6 MAP2K7 PHF10 MELTF
PRSS23 HSP90AA1 AC010201.1 FRMD3 LETM2 LOC105373418 LGALS1 MIR4456 ANKRD36C WDR89 ENSG00000264545 LOXL1 LARP6 NUMA1-AS1 EMC3 ENSG00000283563 GNB4 DNAJB6P8 NR2C1 ENSG00000213228 ZC3HC1 RGS19 ENSG00000260093 AL034428.1 PLSCR1
P2RY6 KCTD6 KIF5B AP001005.3 VPS26B MARK2 PRR14 GPR108 LIAS AP001437.1 ENSG00000178596 PPM1H WWC2-AS2 PCLO PNKP ENSG00000260352 TTC38 TAF3 SUMO1 MGC27382 ENSG00000263293 STK16 PLXND1 SNORD54 Telomerase-vert
ENSG00000227835 NME2 AC135178.4 STX16-NPEPL1 ATOSB RBMXL1 LOC124904039 ENSG00000224043 NR1H3 SIPA1L1 AC079305.3 SLC6A20 PHF24 MAGI1-IT1 PPP1R1C NGDN ENSG00000177738 ILK COA3 PWP1 MCM6 OR5V1 WBP1 AC008608.2 CASC2
AC018761.2 CWF19L2 AC104653.2 LOC101928093 TDRD5 GABRR2 FZD3 DRG2 CEMIP2 RTF2 AC010632.1 ENSG00000283467 SHISA5 ZDHHC5 SEPTIN7 COPRS MIR4664 AC139149.1 IRAG1-AS1 TCF4 NCR3 TOP3A AP000864.1 H3-3A TMEM79
SPAG5 BNIP3P28 AC023389.1 FLYWCH2 ENSG00000269054 AL021878.2 CHADL APBB1 PRPF40B LPGAT1 TTC4 ACOT8 PRKX DPF1 ENSG00000263809 ZSCAN9 ITGB4 ENSG00000243479 ENSG00000256721 AL133467.2 MST1R RPL37 CCL17 PTOV1-AS1 COL1A2
EHMT2 PRRG2 MX1 VPS9D1 ZNF514 SVIL-AS1 CYFIP2 DUSP13B OGFOD3 ENSG00000249271 MSANTD2 ECE1 CRYZL2P DENND2D CDK15 CDC42EP2 FBXO3 OXA1L ATP6V0E2 ZNF417 ENSG00000277466 CARD14 ENSG00000258529 BARHL1 ATP8B2
C15orf61 NTRK1 CCDC25 STAT2 UBA52 ALKBH7 SULF1 DNAH14 ACOT2 PAFAH1B3 ANK3 ENSG00000261459 RNU6-8 EN2-DT SOCS2-AS1 ENSG00000225811 TPH2 ENSG00000260281 INPP4A TIMM23B TAF1B TMEM165 NFKB2 MNT RTKN2
ENSG00000279114 ENSG00000237784 NRAV ISY1-RAB43 TP53I11 PIH1D2 FRS3 AC027682.3 SP3 TNFRSF10D UPP1 ATP5PO ELAPOR2 CLTA ADAM2 ENSG00000240219 ENSG00000265451 SMCHD1 ZNF526 RSPH3 SPMIP8 MRPL11 TSPAN13 DAP3 GALNT18-AS1
IFI27 MT-ND4L ABCC1 MAP2K1 CHEK1 LSM11 CYB561D2 LINC01101 LRRC41 COA6-AS1 ANKRD34C-AS1 ENSG00000270435 LINC03209 ENSG00000249572 RASSF2 ENSG00000259863 H2BC15 DNAAF4 CXXC4 BTN3A3 CIB4 LINC02884 LCN2 ZNF326 METTL15
AC009063.1 PHOSPHO2 RNU6-1027P H3P43 WWOX RAB5IF FBXO39 XPNPEP1 PRDM16 AL133396.2 ZNF146 CHAC1 DDC-AS1 AC009988.1 ABCD3 ZNF138 UCK1 NCBP2AS2 PRPF31 RPSA CLCN7 ZMYND11 EIF2AK3 C10orf88 SAAL1
C8B ENSG00000212978 LRIG2 EFR3B TMEM234 PLEKHN1 CCDC88C-DT RDUR SDHAF4 ENSG00000255641 DMWD KIF1C ZP3 PSMC2 COX7C ENSG00000276302 PPM1G THYN1 LTBP4 AC113615.1 UQCC1 ENSG00000254380 GGH CCDC197 NES
UACA HNRNPR PRR3 C19orf33 CCDC3 CYRIB N4BP3 SORBS2 GABPB1 MIR1915 ENSG00000200084 XPO6 CZIB ZBTB14 ENSG00000236085 ZNF652-AS1 PPIC ORM2 NIPA1 LNC-LBCS CELA3A AP2M1 SYPL1P2 MLH3 CHEK2
LOC100506271 TRPS1 TMEM59L SH2D1B ENSG00000256950 DSCR9 MMP20 AL139420.2 SCAND1 ARHGAP29-AS1 LOC105369167 ENSG00000237268 CRLF2 PLS3 LRRC8C KIAA1217 AC034102.6 CDK11B KIAA2013 UBE2E3 H2BC17 XPO1 ZBTB24 ENSG00000267001 INTS6
EFNA5 LINC02366 FMN1 ZNF252P-AS1 TAT-AS1 ZNF33A CBX8 COX15 ENSG00000258457 LOC100506937 MFSD1 MFSD6 SNORD62A ANKRD27 ENSG00000223679 ZC3H12C GEMIN6 CUL7 BBS7 MIR3689E SENP3 RPL7A ENSG00000218725 SEPTIN11 AC105275.2
TMEM92-AS1 AC108142.1 SLC41A3-AS1 TANGO2 SMG9 SLC25A15 LINC00466 AC069209.1 ENSG00000273331 LINC03146 MIR4512 VPS33A TENT4A RIOK3 GCAWKR BKGD STX6 LOC100507250 EIF2AK3-DT SNX29 CPSF1 NDUFA6 ENSG00000277828 AC011481.1 ENSG00000203804
MIR222 LNCTAM34A ZNF341-AS1 SLTM KLHL17 ENSG00000238287 TMEM221 LRIG2-DT CRYBG3 LRP11-AS1 ENSG00000277324 RTN4IP1 AC025257.1 CCDC192 TMEM171 GJA4 SOWAHA SCARB1 VLDLR FAM50B AC074212.1 HSPA6 PCYOX1 ZNF585B MYO9A
CIZ1 PDE4DIPP6 HDHD3 ICE1 DDX21 SNHG10 ENSG00000247699 COL4A3 LINC01399 ERCC6L2-AS1 KCTD11 TRIAP1 ZC3H13 BBS10 COASY GARS1 MTHFD2L EXT1 AP001596.1 SLC41A2 ENSG00000271119 AC138057.1 WDR46 EXD2 BCL2L13
STMP1 IRF2BPL FAM157D PDCD6IP RNF187 YTHDF3 AC090572.3 L3HYPDH RNA5SP40 MAST2 AC091987.1 RAP1GAP2 GABRB2 FBXL6 AC003991.1 LRIG3-DT SEC22B AC137630.3 ZMIZ1 MTMR9LP AL355472.2 KLHL12 VAT1 KLHL18 PUM1
LINC01523 SAT1-DT SNHG21 TPST2 HPCAL4 LOC124902860 SH3GL1 HERC6 PLEKHH1 IER5L EBP AMN1 SOD1 RNA5SP44 MTO1 CXXC4-AS1 CBARP ZBTB7B SLC25A53 AP006287.2 AP003717.1 ENSG00000228323 GRAMD2B ZNF575 RNF146
CUEDC2 CLIP4 GOLGA2 MORN2 SLC25A28 DBN1 KAT6B C6orf132 LRR1 TPM1 IL1B ZNF681 HMGN1 HECW2 SH3PXD2A-AS1 VSIG10L ST3GAL5 LY6G5C ENSG00000279781 DHX36 NKIRAS1 KAZALD1 LRRC78P SEMA5B ID1
AC099063.1 TMEM105 CASP8 MIR584 FRMD4B ARRDC3-AS1 RNVU1-28 WIPI1 MIR6774 RSF1 TSSK3 PPARGC1B CLTCL1 ENSG00000235848 PIGX SUOX AL512288.1 GLRX SPTBN1 LINC01278 NR3C2 LOC101927572 ADISSP ARPC4 SNORD95
AC087664.1 MAML3 RPP25L ENSG00000224032 AOC1 AGA CAPN8 NWD1 STAU2 ZNF692 ARHGAP9 SGPP2 NFIA TGDS ENSG00000226435 LINC02774 AC079336.1 CTSH AGRN TAF1A RACK1 PAK1IP1 HNRNPH3 RAB3A FBXO7
CNIH2 CARS1 OTUD3 AC016773.1 ENSG00000279672 C8orf33 UTS2B QTRT1 FRY TMEM37 ENTPD3 ABCB7 RBM33-DT UBE2H TOR3A LINC02210-CRHR1 SLC5A6 PLEKHF1 BDKRB2 NAA80 COPG1 ENSG00000272888 EPHB4 PSTPIP1 AL354811.1
MUC22 CCDC170 H2AC13 DHRS7B IL17D SRSF12 SAP30BP EPS8L2 ZNF350-AS1 TCP11L2 LINC01513 NEK6 AC022201.2 SARS1 CST6 ALOX12P2 ADPRM KIF7 ARHGEF7 ENSG00000272772 LOC100505942 SNORA56 CCDC38 KCNN4 INTS2
ENSG00000271511 SCAANT1 SFXN4 ENSG00000244573 CRTC3 PLAAT3 CDA C2CD3 LINC02519 TAF4B DNASE1L1 RGS5 ENSG00000245904 ENSG00000231424 B9D1 MZT2B AC005229.4 CPLANE1 RGL4 SSTR5-AS1 TRAF3IP3 TMPPE MRPL48 OR4D9 SLC7A7
PIN1 CNOT8 ENSG00000215440 MIR181A2HG ENSG00000132832 ZNF622 AL391863.2 ARPC1B CDC42EP4 DHX29 AC005104.1 TUBB4B FAM229A SAP130 NBN PPP1R13L PI4KB ZNF436-AS1 SEC11C DDX6 TGIF2 PYCARD GAS2 RPS15AP4 ENSG00000224614
KRTAP4-6 BHLHA15 SLC9A7 H2BC4 RNFT1 ZNF697 NFKBIB WNT5A DPH1 HSPD1 USP14 PPIL4 NEU4 PRRT1 TOP1MT PRSS51 ENSG00000245468 ENC1 LINC02112 AP000697.1 CLCN3 TLCD4 ENSG00000225720 ZNF767P ENSG00000225808
ENSG00000281527 ENSG00000224459 PHF12 AC004771.3 RARS1 NME1 DUSP5 LIG1 ITSN2 B2M DYNLT3 STRBP KDM4A CMIP SYNRG C8orf74 AL451042.1 STK17A ENSG00000267261 PIM2 AC092794.2 VTA1 MAN2A2 SVOPL MT-ND3
ENSG00000233529 SDC3 PANK1 RCAN3 PSME4 NOP58 TTBK1 UBE2R2 OSBPL6 FOXK2 EIF3J GLB1 ENSG00000257921 ANO3 GREB1 ZNF263 HSPA8P4 FCRL5 ENSG00000261423 AP006748.1 PDE2A-AS1 MROH6 SYT1 ANKRD36 KANSL3
MIR4425 RAD51 POGLUT2 CROT METTL22 OSTF1 KIAA0232 MAP7D2 TIMM17B GTF2H2C TIGD7 ALDH1L2 AC002368.1 AC005609.4 UBR5 ENSG00000203761 SNORA40B PFDN6 PYY AC018761.1 WDR11 OLFM2 ENSG00000283108 ZNF566 IPPK
AP001062.2 SNORC AC012363.1 ERLEC1 SNORA15 ENSG00000251553 AP001453.1 PRR36 SLC16A6 KATNB1 ENSG00000256128 STAMBP ABCA4 ZNF789 HS1BP3-IT1 TPST1 C7orf25 FRMPD1 LOC124900193 SYT11 ENSG00000272384 ENSG00000248515 ENSG00000260213 CERS4 COL18A1
NPL RPL26P10 ENSG00000275645 RRM2B THOC2 AHSG FUOM ENSG00000196096 MITD1 ACTG1P21 AGAP3 ENSG00000234323 FABP5 WASHC2FP RNA5SP450 CABIN1 HACD3 THOC5 TWF1 ADAT1 HARS2 LINC01117 ENSG00000234062 ENSG00000119812 SLC30A9
ZNF408 ARHGEF3 ENSG00000282728 TRAJ47 ENSG00000234287 SLC25A13 SPACA6 LOC388282 CCDC157 GALT AL132671.1 DPH5-DT FASTKD1 EVI5 CEP57L1 NUP42 ENSG00000243225 KRT7-AS LACTB2-AS1 FAM234A HOXB-AS3 ENSG00000231793 CHFR SGCE KCNK7
AC013731.1 ACTR2 RNU6-1300P UPF2 ATF7 ENSG00000240180 WAPL PILRB TMEM176A AC004257.1 NEU2 AC022558.1 ANKHD1-DT RN7SL521P KSR1 IGFBP3 RABEP1 SLC27A5 RHPN1-AS1 TMEM121 MIR6782 RNU6-1032P SC5D KIF15 PTP4A2
ENSG00000260493 SEMA4G ENSG00000259003 NCOA3 RPS18 NDUFAF8 WDCP ENSG00000233705 ZNF674 TAF15 L3MBTL4 ENSG00000249249 ENSG00000268173 RPS23 NECAB2 ICMT-DT EEF2K MIR7150 RABL2B UNC50 PSME3IP1 LETM1 SMG1P5 ENSG00000263873 ZNF589
PRKAG3 ENSG00000259242 ETFBKMT CYCSP55 SLC9B1 PSD2-AS1 KDELR1 TBCK PCNA TAF2 SOX15 ARID4B AC092155.1 BRI3 BEST3 TALDO1 AL645608.1 INTS12 ENSG00000262633 ENSG00000226394 EVA1C AL161756.1 BICD1 ENSG00000226944 LINC01569
RSBN1L LEMD2 HMGB1P50 CELSR2 A1BG-AS1 LTO1 OASL ENSG00000229291 NDUFS8 ENSG00000215838 MFSD11 ZNF770 NOD1 ENSG00000237107 RPS25 ENSG00000255921 AC003102.1 MB ENSG00000249679 PAFAH1B2 PDE4C TBL1XR1 KDM5C SKIDA1 HECTD4
ENSG00000278860 MBP RBM6 UBTD1 TUB VPS18 ARHGAP1 AL138831.1 APBA2 SMARCAD1 FKBP1B RNF24 LINC01988 GOLGA8A RNU6-470P SLC9A1 GOLGA1 MIR26B CASTOR1 RAD23A GSTO2 ENSG00000282206 ENSG00000249307 ZFPM2 PLXNA4
ENSG00000235058 R3HDM4 ENSG00000280357 PANK4 ENSG00000273184 AC254629.1 WBP11 ENSG00000267312 PTPRA PTK7 DNAH5 PTPRF DPYD CBX7 MMRN2 ZNF37A AC008982.2 AMN1-AS1 OSBPL8 USP24 MTCO3P24 MMP3 CCM2 ATAD1 IGFBP6
KANSL1L AC092920.1 AF131215.7 LINC01431 LOC105370947 AC012508.2 LNCOC1 AL352984.1 RPL7AP83 SLC35A5 SQOR ENSG00000280671 CDC20 VWA3B AC108868.2 AC105094.2 GDE1 ZNF415 PPIB ENSG00000248374 AP003123.1 POMGNT2 AC133065.1 SF3B5 ENSG00000269110
ATP5F1D RTL10 SINHCAF MIR4795 CALM2 ARHGEF10 UBXN4 ZNF586 MIR375 ADAM20 RBM28 CHD7 CHL1 GLULP1 NCS1 AUH MIR194-1 IKBKE TMCC2 SPMAP1 ENSG00000151327 GNG12-AS1 LRP3 LINC02090 LINC01852
RABGEF1 EXOSC9 ZNF554 PSIP1 AC103764.1 LINC00680 FNTB PLPP1 ALG11 AL604028.1 AP003785.1 TRPM1 SLC27A2 MAPK14 ZNF93 MIR378H MCL1 ASB18 CAMK4 TLN2 PIK3R2 PCDHB18P RPS6KL1 TESPA1 SERTAD4
TDP2 HTR1A MIB2 NOP56 BCAS2 CDC40 DCLK2 LINC00682 RNA5SP144 ENSG00000271443 RNU2-63P ZNF529-AS1 NAPB ELAC1 MIR548H4 SLC22A9 DYNLT2B AL022328.3 MFF-DT RBM4B DDX60L ENSG00000267699 ATPAF1 RICTOR ENSG00000183674
SAMD12 SMG7 CAPZA2 IGLV9-49 CAPRIN1 ACVR1B SYT8 ENSG00000280303 GRAMD1A HLA-DQB1 MDN1 PAK1 AL033381.1 SUCO AC129492.2 MIAT MGLL ENSG00000236643 RRP1 ROCK2 ELP2 OSER1-DT FFAR1 B4GALT6 IFNGR1
HNRNPU TUSC2 C16orf46 SH3PXD2A PTS AP000757.2 ENSG00000260404 HMGB2 PRKAB1-AS1 STARD10 ENSG00000279450 KATNAL1 COL6A5 AC105105.4 ZMYM4 LINC00937 PTP4A3 SETD5 CCNI ENSG00000280220 SNAPC2 OFD1 ENSG00000237525 ENSG00000281808 STT3B
FRMD5 SEPTIN9 C12orf60 H2BC12 ZNF251 ENSG00000247311 DLX1 SCAMP2 ENSG00000145979 SUFU JSRP1 TMEM245 ZKSCAN7P1 PTMS SNX13 TMEM132A MT-TF ZNF764 PPP1R11 RHOV LHX1 ZNF92 TAF1C SQSTM1 EIF4G1
RBBP9 CYSTM1 ZNF808 PKIA PLAC1 ZNF7 Z99572.1 ENSG00000270562 SBF1 SHLD1 C1QTNF6 AL121759.2 MIR3922 LDHA PTCD3 AL450469.1 TRUB2 AL683887.1 ENSG00000271980 ZNF432 AL121829.2 EFEMP2 DNAH12 NAIF1 NUCLEOLIN
MMUT ENSG00000203706 NCAPD2 EIF4G3 TFB1M OPN5 MAF OR10T1P KBTBD11-AS1 ZNF503 CKAP2L TNFSF13 SLC25A23 AC092265.1 PLCB4 RNU7-129P HACL1 KLK7 SLC12A5 Z99943.1 COPS7A ENSG00000227492 PAQR3 ENSG00000249650 ENSG00000233255
ZNF544 VWA8-AS1 LINC02331 TIPE2 AL008635.1 NPTN MIR6855 ARB2A NR1D1 NDRG1 LINC00685 CCDC12 ZNF20 SEMA6C PPM1L ZNF407 FRMD4A MC1R PSMC6 NUBPL VAV2 ULK1 BANF1 ZDHHC2 ZNF276
NFE2L1 RPS13 ST13 AL137784.2 SMG5 SRPRB ENSG00000230955 LINC01239 RPS24 ARL8A POLD1 LOC100505774 AC062032.1 HDAC1 TMEM198 ENSG00000278004 IMMP2L C11orf91 OIP5-AS1 APLP1 RPL32P23 GOLM1 LOC100288637 LINC02352 ATP6V0E2-AS1
CHROMR ST6GAL1 AC005597.1 POM121L2 RIOK1 ZNF639 ENSG00000231544 EXTL3 ENSG00000279613 ZNF41 HDLBP LGALS3 IRF3 ODC1 SEC24D RNA5SP211 AIG1 CD63-AS1 CCDC175 NOSIP PSMD6 PALMD GCAT ENSG00000279161 DEPDC1-AS2
DPP10-AS1 AL049780.2 S100A6 RNU6-693P ITGA2B GRM6 QTRT2 NIN ENSG00000229596 PIK3R4 DCTN6 RNU1-109P VXN ENSG00000275001 CLDN14 GLI1 CYB5A LINC00383 AMDHD2 PLAC9P1 ELOVL6 ALDH18A1 CALHM3 ENSG00000248275 RBIS
DMAP1 ETNK2 SAXO5 AC064801.1 DOCK6 TECPR2 AC022973.4 MAHAC RPUSD4 MIR345 UGGT1 TTC9 TES AC006974.1 C1GALT1P3 FERMT1 BCL9 ENSG00000276141 USP13 RN7SL150P FOXM1 TUBGCP4 TMEM11 ENSG00000232202 DAGLB
STX1A TUBA4B TRIM59-IFT80 PRKACA HEXIM1 LINC00506 VPS52 SEC22C MKI67 CEACAM7 MED22 RALBP1 CLDND2 OTUD1 ANP32A EZH2 AC007663.3 MCMDC2 CEP295 DNAJA3 MACROH2A2 RPL14P3 S100A14 TOP6BL TMEM94
AC016876.3 ENOPH1 CYP2S1 BTF3L4 RBPMS COL6A3 KANSL2 CD320 RASGEF1A DHX40 VAPA CTF1 AL122008.1 RCC1L AC016405.2 AC017104.1 AL162171.1 ESCO1 CENPP ANKRD33BP1 MIR4470 LINC01451 ENSG00000283535 DUSP28 RPH3A
IQGAP1 RNF38 CSTPP1 ENSG00000164053 AC016831.1 CMBL SOWAHB TKT DYNLL2-DT LRRC43 OCLN ARNT SOWAHD TRAPPC6B PMS2P4 ENSG00000226900 FAM13A DKC1 TEP1 PINK1-AS REEP2 ENSG00000233575 ZNF230 RNF6 MLIP-IT1
ENSG00000266950 AGPAT5 LARS1 ENSG00000235408 AL355483.1 ENSG00000233170 HYCC1 CAPZA1P3 ZNF513 DLX2-DT ENSG00000272933 SLC43A1 ABRACL KPNA4 NIT1 AC097639.1 ENSG00000122043 SANBR CD59 FAM185A RTCA KIF12 ENSG00000265907 DGAT2-DT PJVK
AREL1 EIF2D LBX2-AS1 RAET1E-AS1 ENSG00000237980 ENSG00000258793 PBX2 ATP10D SENCR IRF5 CYP2U1 SPEN KSR2 KCTD10 SNRPD3 ZSCAN18 GSEC HMGCR ENSG00000277715 CORO7 CPEB2-DT SRSF6 MLXIP VDAC2 CNPY4
ATXN2 TCAF1 EXOC6B LOC124900282 BRD4 SLC6A14 PLCH2 KLF13 RGS4 RAB11B-AS1 ARHGDIG ZNF286A ENSG00000258743 ADD1 PSMB3 AL160411.1 TMCC1-DT AL355297.2 SLC45A1 KLF6 ENSG00000260350 MAPRE2 KCTD15 MAPK6 ENSG00000166272
BAG4 LERFS RASD1 SNAP23 AC127522.1 CCNT1 MRPL57 LLGL2 AC100778.3 PPP2R5B NDUFC2 MBTD1 STAP2 POU2F2 EEF1A1P23 ENSG00000258539 CREB3L1 ENSG00000264772 LINC00880 ICAM4 ELMOD1 LOC100419762 SP6 KRT17 RAB11FIP5
BSDC1 RDM1P5 CSPP1 ENSG00000258503 RPE ANKRD12 VMAC IL6R RNU6-967P GGCT LRRN1 VN1R31P TOPORS ENSG00000281501 CBR3 UFSP1 BARX2 CRKL GNPDA2 TLE1 ENSG00000225173 PIAS1 ALKBH3 VAC14 MGAT1
TCEA1 STUB1 STRN4 VCF1 RASAL2-AS1 H2AC12 ZNF644 ZNF556 AC099343.2 CSRP1-AS1 ZNF439 MYOF PIGW ITGB1BP1 AL009181.1 ENSG00000255045 GLS2 EMC1-AS1 MFSD8 PRKCSH PLA2G4C PLEKHA4 ELOVL1 A1BG MON2
ATXN2L RBP4 ENSG00000201882 ARRDC1-AS1 AC005592.1 DCN C3orf80 NTM MIR22HG NKAP SNHG19 LAMB3 SNHG33 ZNF213 TLNRD1 CHURC1 COL4A6 SLC67A1 GPR173 GJC3 GPR160 SDC2 ENSG00000250644 FOXN3 IFT46
AL117379.1 H2AC25 ENSG00000205360 ARID1A ENSG00000255318 LRRC61 ENSG00000226942 NPM3 ENSG00000262879 NIBAN1 RTN2 AMBRA1 CHKB-CPT1B RPS20P23 AC027682.4 RFFL ENSG00000182109 ENSG00000255513 CCDC40 DPP10 ENSG00000241721 SH2D5 KDM4C MSR1 PAH
RNA5SP478 NANS ENY2 CKMT2-AS1 DIPK1A MYH9 ZNF653 SLC36A4 PCSK2 PKHD1L1 TMEM254 ENSG00000271888 SNORD46 FICD ENSG00000120341 CEP120 RNU5A-8P PTGER3 ARG2 ZHX3 FAABTP ENSG00000273623 LINC00607 RIOK2 AC007881.3
TFEB CFL1 BLOC1S2 USP18 SPEF2 PAIP2B TMEM265 ENSG00000227262 ENSG00000130703 ENSG00000223745 MPZL3 KIAA0040 MINDY1 EEF1A1P45 RNA5SP277 FBL IFT140 ZNF112 NDUFV2-AS1 CORO1B STMN2 AP000894.4 SLC39A13-AS1 COMMD8 CD3D
ADRM1 NPR3 C4orf36 DRD3 AP001318.1 LARP1BP2 GNAI1 SH3BP1 GTF2H4 CD55 IMPG1 NFX1 CGGBP1 ACSS2 GLO1 BACC1 LOC124906194 LARP4 IL21R WDR12 ZNF316 NLGN1 CELSR1 LOC105373440 MPHOSPH9
MUC12 AL357033.3 ENSG00000238189 FAM174A-DT MIR3973 ENSG00000277981 RNU4-41P ENSG00000236894 CTH INPP4B CSF2RA ULBP3 EIF4E ZNF611 SLIRP ZNF875 RNU5A-1 MALSU1 GRIN3B CFAP54 HDAC4-AS1 LONRF1 MIR1207 ZNF880 PTOV1
AC132192.1 GDF15 TDP1 KCNN2 GET1 ATXN7L3 ZFP69 ENSG00000215006 RBM39 PLCL2 PIN1-DT MISFA ENSG00000278400 FIGNL1 AP3D1 AC009779.5 AL158211.3 RNU5E-1 KIF26B EXO5 CGB7 HEBP1 AC062015.1 ENSG00000273167 DCUN1D1
PITHD1 PLD1 HMOX2 C11orf68 LOC105375115 MTMR8 UNC119 AC104695.4 ENSG00000223813 MAP3K11 INTS13 SIRAL2 FANK1-AS1 KIF21B AC135050.5 OPA3 ENSG00000257327 ATP11A PRR14L SLC52A2 COMMD4 CAMP PRELID3B URB2 OCA2
ENSG00000280104 RN7SL782P FAM221A ITGB7 FBXL8 ENSG00000263709 ENSG00000229703 CFAP73 COQ5 ENSG00000241146 LOC124902338 ENSG00000283251 GPT2 BMPR1A STC2 ARHGDIB COPE LOC105370103 AC093484.4 AC103724.3 ENSG00000226803 PFDN1 PRPF38B ENSG00000236021 AC211433.2
NOC3L ENSG00000280453 ENSG00000267582 SIGIRR ALPK1 ERI3 ENSG00000215486 PRKG1 KCNAB2 ENSG00000269014 SSC5D RNGTT MED11 ENSG00000245552 PPIG ENSG00000167774 ENSG00000222005 CDKN2A RAMAC RASSF1-AS1 LINC02044 PLLP OSBPL11 ZNF282 ABCC11
MARCHF1 HROB PYGO1 ANP32B ZNF175 MUC5B PTK2 ENSG00000259738 ZSCAN31 PHACTR1 ENSG00000273270 ENSG00000228161 LARP1 LOC730098 SESN3 GLIPR1L2 CYP2T3P MAEA DRC8 MRPS18C KDSR-DT TULP1 MRPS33 ZNF75D ENSG00000272525
ENSG00000272146 ENSG00000224505 C1orf116 VOPP1 AC090578.2 CWC15 IL23A AC106028.2 ANKHD1-EIF4EBP3 TNRC18 HIBCH AC103952.1 ENSG00000275674 ENSG00000247317 PCBP3 ENSG00000274322 ENSG00000272205 DTWD1 SRXN1 CNTNAP5 NCBP3 F11 POLL HNRNPA0 ANKRD44
COSMOC NSL1 DGKB SERPINB9 NBPF1 FAM218A REXO1 BRIP1 ALAD ENSG00000254780 ZNF236-DT ARHGAP18 RPS15 ZNF33B GNE ENSG00000261147 MYO15B RNVU1-26 ENSG00000256591 COPA ENSG00000280302 WASHC3 ENSG00000274874 SNAI1 AGBL5-AS1
ANKRD34B RN7SL654P NPRL3 ENSG00000237352 TP53BP2 ENSG00000279858 CSGALNACT2-DT MRPL46 LINC02815 NDST1 RAB6A EGR3 NBPF12 PPP1R37 MLLT3 RPF1 CDK5R1 KLLN TTBK2 LRRC14 Z93930.2 RFX3 RAB28 CASP4 TRNAU1AP
SNRPD1 LINC02987 ENSG00000267268 ARHGAP31 FADS1 CEP162 XBP1 TRMT6 HEBP2 ENSG00000275437 MSH5 MIR762HG PRAG1 HTR5A AL390195.2 VPS29 PTPRG-AS1 PKNOX2-DT COG6 ITM2B MIR4279 LGR4 FERMT2 TWSG1-DT C2CD4A
TEX14 LOC105372143 TSPAN1 SAMTOR NELFE AAMP AC233992.3 SYS1-DBNDD2 RAB33A EHD1 ECI1 SLC13A2 PSMD10 COX10-DT MGAT5 AC134043.2 POLE4 ORC1 ENSG00000137843 BCL3 TRPT1 AC133552.5 MORC2-AS1 LINC01547 TNFSF12
HTR3E HIRA FMNL2 MAEL ENSG00000224321 AC015813.4 SEC11A LGR4-AS1 TMX1 SNX17 ENSG00000276958 SKA3 ENSG00000255949 FARSA C1D TCAIM PGAP2 AL157413.1 ZNF367 IFT25 TMEM72-AS1 MEN1 AGGF1 PMAIP1 ENSG00000226570
LOC101929566 LOC100652758 EFTUD2 ENSG00000141979 JAZF1 TRMT112 NUP50 ENSG00000244513 AL357833.1 AC073530.1 ENSG00000274272 LOC105374593 AP000944.1 ZFAND5 FBXL2 CCDC62 SETD2 PSMA2 RNF43 ENSG00000254502 PRRT2 ENSG00000236017 ENSG00000244879 SCN8A AC126178.1
PHF21B TOR1A MIS18A MANBA FAAH RAD51D SWT1 ENSG00000139323 LOC124900562 MT-TN OR10R3P DNM1 CASC18 ATP6V1E2 GPM6B ZNF517 RAB15 WRNIP1 USHBP1 PIWIL4-AS1
